Organism: Homo sapiens
Source: miEAA, miRTarBase mature

microRNAs (24):
hsa-let-7a-5p, hsa-let-7c-3p, hsa-let-7e-5p, hsa-miR-19a-3p, hsa-miR-19b-3p, hsa-miR-200c-3p, hsa-miR-216b-3p, hsa-miR-31-5p, hsa-miR-3129-3p, hsa-miR-377-3p, hsa-miR-379-3p, hsa-miR-4325, hsa-miR-4666a-5p, hsa-miR-507, hsa-miR-548ao-5p, hsa-miR-548ax, hsa-miR-557, hsa-miR-5583-5p, hsa-miR-5585-5p, hsa-miR-603, hsa-miR-7703, hsa-miR-8063, hsa-miR-8485, hsa-miR-96-5p

microRNA set: JAZF1
